Organism: Homo sapiens
Source: Enrichr library Rummagene transcription factors
Set type: gene sets mined from supplementary tables of open-access papers
Resource: https://rummagene.com/

Genes (41):
- FHDC1 (FH2 domain containing 1)
- NUTM2F (NUT family member 2F)
- OSGEPL1 (O-sialoglycoprotein endopeptidase like 1)
- CCZ1B (CCZ1B vacuolar protein trafficking and biogenesis associated)
- TMC6 (transmembrane channel like 6)
- NUTM2B (NUT family member 2B)
- TMED4 (transmembrane p24 trafficking protein 4)
- L3MBTL3 (L3MBTL histone methyl-lysine binding protein 3)
- EBI3 (Epstein-Barr virus induced 3)
- MUSTN1 (musculoskeletal, embryonic nuclear protein 1)
- RAB9A (RAB9A, member RAS oncogene family)
- LIPE (lipase E, hormone sensitive type)
- POM121 (POM121 transmembrane nucleoporin)
- TMEM240 (transmembrane protein 240)
- HDAC4 (histone deacetylase 4)
- OR13A1 (olfactory receptor family 13 subfamily A member 1)
- FBLN7 (fibulin 7)
- LRRC75B (leucine rich repeat containing 75B)
- POM121C (POM121 transmembrane nucleoporin C)
- NUTM2A (NUT family member 2A)
- ADAMTS1 (ADAM metallopeptidase with thrombospondin type 1 motif 1)
- AP3S1 (adaptor related protein complex 3 subunit sigma 1)
- CCNI (cyclin I)
- CCZ1 (CCZ1 vacuolar protein trafficking and biogenesis associated)
- COL3A1 (collagen type III alpha 1 chain)
- NUTM2G (NUT family member 2G)
- TBC1D8B (TBC1 domain family member 8B)
- MYH9 (myosin heavy chain 9)
- POM121B (POM121 transmembrane nucleoporin B (pseudogene))
- ANAPC2 (anaphase promoting complex subunit 2)
- NCALD (neurocalcin delta)
- SYPL1 (synaptophysin like 1)
- USP30 (ubiquitin specific peptidase 30)
- AMMECR1 (AMMECR nuclear protein 1)
- OGA (O-GlcNAcase)
- NUTM2E (NUT family member 2E)
- SORT1 (sortilin 1)
- NUTM2D (NUT family member 2D)
- ZNF3 (zinc finger protein 3)
- ATXN2 (ataxin 2)
- OR51M1 (olfactory receptor family 51 subfamily M member 1)

Set: PMC10290283-biol-2022-0622-sm3.pdf-323-ZNF19 ZNF19
Study: PMC10290283
